hsa-miR-542-5p
Homo sapiens, Enrichr library TargetScan microRNA 2017

Set type: predicted targets of a microRNA
Resource: http://www.targetscan.org/

Genes (783):
OLIG1, MUC21, ANO7, TOMM40, NIBAN1, FLVCR2, RAI1, SOX12, NLE1, MAFG, MTAP, RCE1, KCNJ11, CLIC5, EFHC1, ZNF3, DNAJC4, AMOT, ELL, BGN, FGFRL1, ADCY6, ELF4, CLMN, SRD5A2,
FGF17, ABL2, MTHFSD, SYT15, INSR, GTF3C1, IGSF9B, STX1B, DPF1, GNL3L, SEPTIN9, CD74, CX3CL1, GUSB, LPAR2, KCNH1, TP53INP2, ZDHHC3, SPNS2, NIPA2, RTL6, ZCCHC24, ZNF784, JAK3, C3orf62,
KBTBD12, ATXN7L1, TKFC, CYP26B1, GIPR, CARD9, SYN1, CDC42EP4, TTC1, CARM1, CCDC88C, SLC37A2, HMGN4, FAM86C1P, KIAA0319, VWA1, FAM114A1, UNKL, OOEP, SCG3, ZBED11, LYNX1, CUL1, CHMP1A, GABBR1,
PBX1, TMEM156, RNF112, GMDS, PLXDC1, POLE, IFNLR1, PKLR, UPK1B, CYBC1, EIF5AL1, SBNO1, TLE4, SUDS3, ITPK1, SLC52A3, WASF3, RPP25, ZFP41, ZBTB3, CRNN, CMTM4, RUNX2, CASC3, PNMA3,
KCNJ5-AS1, KIAA0930, ARFIP2, ANKRD52, TMEM229B, LY6D, SZRD1, S100A7A, SH2D1B, LRTM2, SH3GLB2, NAB2, DLG4, ADGRG1, YWHAB, CAPZB, GIT1, PCDH10, CLEC11A, PIGL, VSTM2L, GAL3ST1, OPA3, AKAP3, SLC41A1,
MPRIP, CLDN16, GPR83, NXPH3, TNPO2, CFAP90, SEMA4D, C10orf55, TPPP, HSD11B2, SMPD3, ZNF641, LRRC10B, ASPH, ARNT, C1QTNF1, ZYX, PCYT1B, PLIN1, CHL1, PRSS12, KLHL12, ADCYAP1R1, DIP2A, NSD1,
DLGAP4, WTIP, BIRC7, SLC7A6, ENO1, HAS3, H2BC18, SLC43A2, ADRA2B, PRKACA, ORC2, SOHLH2, NTRK2, RHBDD1, GLB1L2, IL17RA, ENAH, FUT7, ISY1, COLQ, CSNK1G2, SV2B, MYADML2, UGT3A1, PRR30,
AP2M1, FN3K, LRRK1, FIZ1, FBXO36, PDE2A, C16orf54, CHD3, RSPO4, COL24A1, PLEKHF1, SLC10A7, RAB15, MORN1, MAPRE1, STAT1, KCNC1, ATG4B, LRRC4B, RNF213, RALGPS1, SLC13A3, ERLIN2, PEX5, GRIP2,
C17orf107, KDM4B, SH2D4A, SYT11, NUCB1, SLC48A1, PLXNB1, SUFU, MYL10, IL11, ZC3H12D, KRT3, ZBED1, POLDIP3, H6PD, LINC03040, GANAB, FECH, EEPD1, DRP2, HSPB7, MTSS2, RALB, ERC2, NHSL3,
ARTN, OTUD4, C1orf122, HDDC2, B3GALT6, PITX3, RCOR1, KCNMA1, ADPRS, PRCD, POM121C, PRMT2IP, RC3H1, TBC1D30, DRC8, SLC35A2, UCMA, CDH23, SLC4A8, TNS3, RUMY1, KNCN, SMYD1, LY86, MARK4,
KCNJ12, DES, NFATC1, HLA-C, USP15, FAM169BP, SOX8, ZNF787, ALG10B, CUTA, TRAK2, SEC16A, STRN, NETO1, SORL1, RNF216, SNX22, FAM86B1, EPS8L2, HEATR9, PARVB, COL9A2, APBA1, TNNI3K, ORAI2,
TSPAN14, ADAM33, DNAJB2, PEAK1, SP2, ZFR2, LDOC1, DEFB126, LRRC8A, ADGRA1, TMEM119, VASH1, ASXL2, SAMD5, GDAP2, ERLN, SLC6A3, TRAF3, FSCN1, TMC8, GRK2, OGFOD2, GUCA2B, CRTC1, TMEM114,
CD300A, CACNG2, BPGM, CD24, IGF2, NCLN, MT-TP, PEX10, PLEKHG5, TAX1BP3, PECAM1, RAB11FIP3, ITGAM, SLC9A3, PREX1, ZNF558, SLC25A10, KCNAB2, GPR146, NUMA1, SCRT1, FOXK1, NF1, TSPAN15, TMEM201,
ABLIM2, PEDS1-UBE2V1, GDF11, AFAP1, CDC42EP1, ATN1, CNN2, ARFGAP1, PIK3CD, SULT4A1, RIMKLA, DENND3, CORO1B, LINC02902, TSPAN11, NUP214, NSD2, GPR88, PLLP, GM2A, COPZ1, DPF2, HYAL1, EPHB4, MASP1,
SGCZ, IRX2, ADM2, SP8, MBOAT2, TCF7L1, MXRA5, NIPAL4, PITPNM3, SDK1, CRIP2, RHOB, TOM1L2, HDAC10, PDE4C, CNP, NEDD4L, MBD2, SIN3B, NPDC1, SPRED2, VPS53, GPT2, CLXN, CUL4B,
EHBP1L1, COL8A2, EFNA2, ZNF248, ARHGAP4, LYPD5, PLEKHM3, ABL1, ZNF385A, RNPS1, FAXDC2, ADCY2, ATG14, ZBTB47, TFR2, NME1, UCP3, UBQLNL, ERP44, POTEM, CCDC9B, KRTAP8-1, MCPH1, ISYNA1, CPTP,
NIBAN2, SH3RF2, SPATA31D4, TRIM14, CCND3, MYOM1, SLC25A23, SLC35E2B, FOSB, VEGFA, MMP15, CENPU, PAX1, RECQL5, NFIA, SIX5, PRKCA, RNF220, CDK20, LY9, SC5D, ACHE, INSL3, KLF12, MLXIPL,
XPO5, HRC, HSPBP1, SLITRK1, KIAA0040, DHDH, PPP1CC, ZNF362, SLC17A7, GREB1, TRAPPC10, PTP4A3, BAX, SKI, C10orf105, PLEKHG4B, ACSL1, TRAF3IP2, KLF6, AANAT, PPARGC1B, RGS6, RASA4, NATD1, SIN3A,
ONECUT2, CXCL12, SRGAP1, EFHD2, FPGT-TNNI3K, AQP8, JRK, ARF5, MBP, MLLT3, MS4A1, FAM107A, RABIF, CADPS, IQGAP1, AP2A2, SPATA12, TNFAIP2, TMEM127, AKT1S1, SLC29A4, CD22, TIMM17B, SLC7A14, UBE2V1,
TMEM151B, POFUT2, C8orf44, ATG7, JUND, CELSR2, RHOBTB2, EXTL3, CHMP6, RNF222, MSLN, FARSA, EMID1, PLEKHM1, ARF1, PTAFR, NPTX2, C8orf33, CDHR1, ARRDC2, RAD51D, FXYD7, TBX1, SNX33, GPSM1,
FBLN5, SEPTIN1, TXNL4B, ERI3, CDK18, APOL6, APLNR, ZC3H3, RAB8B, RAB11FIP2, RBM19, CCDC169-SOHLH2, GIMAP1, MYRF, EOGT, DAAM1, DNAJC30, DEGS2, BCL2L13, PPP1R14C, LMTK3, PLXNA4, NFIX, RPH3A, CSNK2A2,
TNFRSF8, RAB3IP, HAPLN4, PKD1, HGSNAT, SLC25A14, PRDM9, FHL3, MAP4K2, FAXC, MIER2, HLCS, ATXN1, XRRA1, PTGDS, CDK5R1, SEC23IP, PRDM2, CLEC1A, ZNF827, ZNF710, IER5L, ULK1, NUBP2, PITPNM2,
TRL-AAG2-3, ANTXR1, C1orf115, LRRC32, CACTIN, SERINC5, HAPSTR1, FSTL4, TRAPPC14, TMEM235, RUNX3, SLC24A3, IER5, SDC3, COL5A1, BIN3, ARHGEF4, MYL9, YWHAG, HSPG2, PPP1R16B, SCLY, ATF7, PTPN9, LAMC3,
KANSL1, ATP2A3, ZNF714, FBXW8, ADAMTS8, GATD1, PDE4B, WNT10A, FOXL1, GNG7, TBR1, ZC3H6, CACNG4, ANKRD13A, SURF6, CCL1, OTOF, SHF, FGF14, ACP3, TEAD1, VAMP2, WNT7B, ASPNAT, FAM53B,
RAD18, TADA3, MGLL, FIBCD1, BTRC, DGKD, ANK1, SNX29, ARPC4, KIF21B, PARP12, PIP5K1C, UNC5CL, SLBP, NHLH1, SLC1A2, MYO10, RAB3B, RAB17, CCDC85B, CST6, TBL1X, SLC38A7, BARX1, GLTP,
WTAP, CA12, FOXP1, PARVA, TFCP2L1, SHE, ACBD4, DNALI1, RAB35, CFLAR, SLC39A3, MYLK2, GRIN3A, IGF2R, N4BP3, NOTCH1, PRDM7, SNCB, INSM1, N4BP2, ACTMAP, ESPN, FBXL16, FOXN4, KCNE1,
SLC25A45, ADCY1, ZBTB34, LIMK2, CNNM2, FOXK2, SOCS2, DPM2, CUX1, SLC19A3, FBXO44, SLC9A8, TMEM98, MTUS2, RGS16, BMPR2, PRTN3, CCNL2, GOLT1A, RAB3D, KLRG1, VIPR2, ADAMTS2, GRSF1, SPRED3,
PXDN, TMEM215, ADRA2C, GSTM2, ATP2B4, NCEH1, SSH1, OSBPL2, ZNF324B, MAB21L3, SYNGAP1, EIF5A, NCOA7, MAPRE2, MMGT1, MID1, KIAA1549, EPB41, ZFAT, POM121, ATP1A2, ARHGAP29, PACS2, SOX6, IRF2BP1,
SSR1, SPSB1, MPEG1, GAA, CYGB, ALPP, SYN2, PHF21B, TOR1A, GABBR2, MET, APOL4, IFITM10, KSR2, ERMP1, RAPGEF3, NUTM2D, SMCR8, BCORL1, ALG9, PPP2R2C, WWOX, CHRNA4, SLC30A2, CYTH1,
MARVELD1, SIRPA, HOXA9, LDHD, CD109, FAM181A, PXDC1, ZNF862, DDA1, H2AJ, ZNF835, RS1, RAX, SLC6A8, CPNE5, IPO9, OBSL1, KRT86, FBLN7, FASN, GPRC5B, CNTN2, SLC16A2, HAP1, PPP1R14B,
RPA1, PLCL2, SOX11, MICAL3, PRSS22, ERC1, ILF3, ARHGDIA, TCF3, PRRG1, NDRG4, PGPEP1, FBRSL1, CRP, TECPR2, OSM, ZNF365, SAP30BP, KRTAP3-1, ARHGEF33, JAKMIP3, NAB1, VOPP1, HES7, KAZN,
FAM163A, SETD4, GABRB3, NHERF2, TGFBR1, MAD2L2, EEF2KMT, COG3
